Organism: Mus musculus
Source: miEAA, miRWalk GO mature

microRNAs (18):
- mmu-let-7b-5p
- mmu-miR-124-3p
- mmu-miR-181a-5p
- mmu-miR-7b-5p
- mmu-miR-709
- mmu-miR-1a-3p
- mmu-miR-15a-5p
- mmu-miR-758-3p
- mmu-miR-34b-5p
- mmu-miR-145a-5p
- mmu-miR-26a-5p
- mmu-miR-362-5p
- mmu-miR-17-5p
- mmu-miR-297a-5p
- mmu-miR-101a-3p
- mmu-miR-375-3p
- mmu-miR-301b-3p
- mmu-miR-149-5p

microRNA set: GO0046326 positive regulation of glucose import
